Gene list: PMC10042888-41467 2023 37211 MOESM9 ESM.xlsx-F6b bulkRNA Up-genesymbol Deg
Species: Homo sapiens
Database: Enrichr library Rummagene signatures
Study: PMC10042888
Set type: gene sets mined from supplementary tables of open-access papers
Resource: https://rummagene.com/

Labelled up (272):
SEPTIN3, TRPM8, SLC16A6, MDGA2, CCL11, MOCOS, ADAMTS8, DISP2, ANKRD40CL, MAP2, TENM2, UGT2B15, NALF2, KY, GREB1, GPR88, CTTNBP2, ANGPTL3, ARL4C, DIO1, CRNN, FAM169A, FGF18, MDGA1, ABCB5,
KLK11, KLRG2, MYPN, PLPP4, SLC38A3, DAPL1, SLC7A2, CYP26A1, CHRNA5, FBLN1, AMZ1, VSTM2A, VIPR2, PCSK9, MMP17, IGFN1, H1-6, EPHB1, SULT1C4, APOD, HRK, LRRC19, MYH13, ADAMTS14, SLITRK6,
ACSM1, CDHR4, LRFN5, MYO1A, PTGER2, CRB2, KLB, ADIPOQ, TSKU, TIPE3, TRIB3, MEIS3P2, FCGBP, CFTR, WNT11, B3GNT7, KCNS1, NEU4, TM4SF19, TRNP1, CTNND2, FAIM2, CBLN2, FNDC1, SBSN,
CYP19A1, PRTG, SDK2, TMEM63C, UGT2B28, ELFN2, APBA2, RPTN, RARRES1, CRABP2, DNAH10, NEK10, CACNA2D3, ARHGAP44, SPEG, MEIS3P1, TLL2, CD8B2, SFRP4, VSTM2L, COLEC12, SGCG, FFAR1, GPM6A, WNT9A,
BEAN1, BIK, SVEP1, ASPNAT, GJB3, IL17RB, TRIM63, SH3GL2, PHACTR3, SULT1C3, GFRA2, WIPF3, DSP, NSG1, CCDC150, SLC13A1, ANXA8L1, TBX15, CDH7, CHAT, FAT2, CRYBB3, COCH, CCL8, KCNH3,
PYGO1, UGT2B7, MRC2, CNKSR2, CCDC136, CCDC169, LCTL, ACSL6, LAMP5, MELTF, NCCRP1, COLEC10, LRRC3, MYO3B, KCNH2, GPR173, GRM7, ANXA8, UGT2B10, UGT2B4, COL16A1, SERTM1, DNER, HCN4, RAD54L,
NCS1, PLEKHA5, KIF1A, VANGL2, CES1, HHIPL2, ZFHX4, CCDC146, REEP2, GJB5, NTRK1, BCAS1, KHDRBS2, COLGALT2, LRRN4, CALB2, EPB41L4B, CPEB1, GJB4, RAB3B, UGT1A7, MUC19, PDIA2, CES1P1, B4GALNT3,
SPATA22, DOK7, OXTR, SNAP91, NIPAL4, RELN, TBX18, RAB6B, CILP, GPRC5A, CD177, PLCXD2, CD8B, PLA2G2A, OLIG2, SLC12A8, CLDN11, BMP7, UPK3B, CNTN5, LRP4, TRPV3, MEST, ATP8A2, SCARA5,
KCNIP3, TNIP3, KCNA2, MFSD2A, CRABP1, TRPC7, ADD2, AKR1D1, PDPN, ISLR, GAS1, LRRN2, TMEM158, F10, ADGRB1, MUC16, UGT2B17, FLNC, UGT1A10, GPR87, POPDC3, LHCGR, F5, ISM1, MDK,
ITIH4, ARTN, JPH1, GPR153, CYSLTR2, KCNQ4, PI15, LRTM1, DAB1, IBSP, WNT2, TNR, SLC4A3, UGT1A8, INSRR, AICDA, UGT2B11, IGF2, UGT1A9, SLC22A3, SLC24A3, CDK15, UGT1A6, RTN4R, P3H3,
MNX1, MAP6D1, CACNA1E, SFRP5, THRSP, TMEM151A, LRP8, FAM167A, MEIS3, VWC2, B4GALNT4, CYTL1, SHISAL1, SNORC, CCL13, CACNB3, ELMOD1, TMEM132A, NR0B1, PCBP3, STEAP3, RGS20
